Compound: PD230753
Species: Homo sapiens
Database: Probes & Drugs

Targets (7):
- ALDH1A1 (aldehyde dehydrogenase 1 family member A1): biochemical pActivity 5.95
- CYP2C19 (cytochrome P450 family 2 subfamily C member 19): biochemical pActivity 5.6
- CYP2C9 (cytochrome P450 family 2 subfamily C member 9): biochemical pActivity 6.2
- CYP2D6 (cytochrome P450 family 2 subfamily D member 6 (gene/pseudogene)): biochemical pActivity 5.3
- CYP3A4 (cytochrome P450 family 3 subfamily A member 4): biochemical pActivity 5.8
- FFP: biochemical pActivity 4.2
- KMT2A (lysine methyltransferase 2A): biochemical pActivity 4.2
